Organism: Homo sapiens
Source: Harmonizome dataset TISSUES Curated Tissue Protein Expression Evidence Scores
Set type: tissue
Association: protein-tissue associations by integrating evidence from manual literature curation
Measurement: association by literature curation

Genes (70):
- UBAC1 (UBA domain containing 1)
- VCP (valosin containing protein)
- PATL1 (PAT1 homolog 1, processing body mRNA decay factor)
- FAHD1 (FAH domain containing oxaloacetate decarboxylase 1)
- NXPE3 (neurexophilin and PC-esterase domain family member 3)
- NLRP11 (NLR family pyrin domain containing 11)
- CD14 (CD14 molecule)
- GAPDH (glyceraldehyde-3-phosphate dehydrogenase)
- BLTP2 (bridge-like lipid transfer protein family member 2)
- SDF2 (stromal cell derived factor 2)
- TNFRSF19 (TNF receptor superfamily member 19)
- KIF13A (kinesin family member 13A)
- TNC (tenascin C)
- SPRED1 (sprouty related EVH1 domain containing 1)
- GLIPR1 (GLI pathogenesis related 1)
- TMEM102 (transmembrane protein 102)
- FGF9 (fibroblast growth factor 9)
- RSPO4 (R-spondin 4)
- RIN1 (Ras and Rab interactor 1)
- HNRNPA2B1 (heterogeneous nuclear ribonucleoprotein A2/B1)
- TP53 (tumor protein p53)
- VEGFC (vascular endothelial growth factor C)
- CCL2 (C-C motif chemokine ligand 2)
- TRIM47 (tripartite motif containing 47)
- LRRN2 (leucine rich repeat neuronal 2)
- PRKAG1 (protein kinase AMP-activated non-catalytic subunit gamma 1)
- C19orf47 (chromosome 19 open reading frame 47)
- HYOU1 (hypoxia up-regulated 1)
- TRIM29 (tripartite motif containing 29)
- PHF20 (PHD finger protein 20)
- MAP4K4 (mitogen-activated protein kinase kinase kinase kinase 4)
- CDK15 (cyclin dependent kinase 15)
- KCNMA1 (potassium calcium-activated channel subfamily M alpha 1)
- SLC46A1 (solute carrier family 46 member 1)
- RFX4 (regulatory factor X4)
- AIF1 (allograft inflammatory factor 1)
- APRT (adenine phosphoribosyltransferase)
- PDCD4 (programmed cell death 4)
- BCL2L13 (BCL2 like 13)
- AMOTL2 (angiomotin like 2)
- FAM234A (family with sequence similarity 234 member A)
- TMED1 (transmembrane p24 trafficking protein 1)
- CENPU (centromere protein U)
- NBL1 (NBL1, DAN family BMP antagonist)
- HECTD4 (HECT domain E3 ubiquitin protein ligase 4)
- VTI1B (vesicle transport through interaction with t-SNAREs 1B)
- CNTNAP3B (contactin associated protein family member 3B)
- POU5F1B (POU class 5 homeobox 1B)
- APH1B (aph-1B gamma-secretase subunit)
- WDR62 (WD repeat domain 62)
- SGK1 (serum/glucocorticoid regulated kinase 1)
- PRRG1 (proline rich and Gla domain 1)
- NDUFB9 (NADH:ubiquinone oxidoreductase subunit B9)
- DDX56 (DEAD-box helicase 56)
- SPRED2 (sprouty related EVH1 domain containing 2)
- HIF1A (hypoxia inducible factor 1 subunit alpha)
- RNF13 (ring finger protein 13)
- DPP9 (dipeptidyl peptidase 9)
- IKBKG (inhibitor of nuclear factor kappa B kinase regulatory subunit gamma)
- CLU (clusterin)
- APH1A (aph-1A gamma-secretase subunit)
- CAPN2 (calpain 2)
- EEF2K (eukaryotic elongation factor 2 kinase)
- NUDT6 (nudix hydrolase 6)
- TTC41P (tetratricopeptide repeat domain 41, pseudogene)
- UBE2F (ubiquitin conjugating enzyme E2 F (putative))
- VCAN (versican)
- CDK13 (cyclin dependent kinase 13)
- CD44 (CD44 molecule (IN blood group))
- NOS2 (nitric oxide synthase 2)

Gene list: astrocytoma cell
A tumor cell composed of astrocytes; it is the most common type of primary brain tumor and is also found throughout the central nervous system. One classification groups astrocytomas according to their histologic appearance and distinguishes pilocytic, protoplasmic, gemistocytic, and fibrillary types. Another classification groups them in order of increasing malignancy as Grade I, Grade II, Grade III, and Grade IV types. (BRENDA Tissue and Enzyme Source Ontology, BTO_0000100)
